microRNA set: DONSON
Species: Homo sapiens
Database: miEAA, NPInter mature

microRNAs (16):
hsa-miR-155-3p hsa-miR-802 hsa-miR-23b-3p hsa-miR-548w hsa-miR-874-3p hsa-miR-129-2-3p hsa-miR-548d-3p hsa-miR-548a-5p hsa-miR-656-3p hsa-miR-548h-5p hsa-miR-450b-3p hsa-miR-548j-5p hsa-miR-548c-3p hsa-miR-548b-3p hsa-miR-548i hsa-miR-559
